Organism: Mus musculus
Source: Enrichr library MGI Mammalian Phenotype Level 4 2024
Set type: genes associated with a phenotype
Resource: http://www.informatics.jax.org/

Genes (11):
- Rsad2 (radical S-adenosyl methionine domain containing 2)
- Sting1 (stimulator of interferon response cGAMP interactor 1)
- Usp18 (ubiquitin specific peptidase 18)
- Flt3 (FMS-like tyrosine kinase 3)
- Pacsin1 (protein kinase C and casein kinase substrate in neurons 1)
- Tlr7 (toll-like receptor 7)
- Cgas (cyclic GMP-AMP synthase)
- Ifnb1 (interferon beta 1, fibroblast)
- Zdhhc1 (zinc finger, DHHC domain containing 1)
- Mavs (mitochondrial antiviral signaling protein)
- Hcfc2 (host cell factor C2)

Gene list: Decreased Circulating Interferon-Alpha Level MP:0008574
